Transcription factor: ZBTB14 (zinc finger and BTB domain containing 14)
Species: Homo sapiens
Database: ChEA3, GTEx co-expression library
Content: the 300 genes whose expression follows the factor's most closely across GTEx samples

Co-expressed genes (300):
ATG4C, DCK, DHFR2, STX7, NSL1, DOCK10, ZNF407-AS1, KCTD18, FOXN2, STXBP3, NUDCD2, ZEB2, FGD5-AS1, NIFK-AS1, HSF1, ANKIB1, GOLGA7, INIP, ERBIN, SNX6, ZFP69, COMMD2, DYNC1LI2, ANKRD40, RNF13,
MRPS14, PIP4K2A, MARCHF1, ZFP14, FRS2, TCEA1, SPAST, SEPTIN7, TRAM2-AS1, PDCL, POGK, NIPA1, EVI2A, ANGEL2, SEC62, SLC35E3, LPAR1, TBC1D5, ERMN, PPP1R8, GMFB, STAG2, SLC35A5, VAMP7, LMBRD1,
MOSPD2, RASSF2, ZBTB6, MAP4K4, BDNF-AS, SLCO1A2, BCAS1, TFCP2, PTPN11, C9orf85, DTD2, SGPP1, SLC44A1, FGF1, ZNF664, LINC03122, PAIP2B, PTP4A2, ARHGAP12, TSLIG2, LRRC58, MTMR10, DBR1, LACC1, ZSCAN32,
SHTN1, PKP4, ATG12, ENOPH1, ASF1A, AIF1L, LINC01630, FUT8, SIKE1, DENND11, WASHC4, SLC12A2-DT, CTCF, PAQR6, RAB30, API5, CENPB, TMTC4, FAIM, MBLAC2, POLR2G, UBA6-DT, LOH12CR2, TYMSOS, DNAJB14,
LRRC8D, TBC1D9B, LINC00320, ASPA, MRPS31P5, QTMAN, BROX, LIPA, SFT2D1, SEMA4D, CLDND1, NKAIN2, ZNF621, DDHD2, HMGB1, CPOX, TMEM128, DHRS4-AS1, TRAK2, RNF130, VMA22, MOBP, ZNF501, TMC6, HIPK2,
METTL18, DHFR, IFIT5, TRIM44, PAPSS1, DAAM2, RABEP1, BBS10, ZNF24, KLHL9, RAP1GDS1, FEZ1, PHAX, TBC1D12, ZNF624, FN3KRP, WASHC5, TTC39A, CIAPIN1, VOPP1, WDR90, GPATCH11, ACBD5, PWWP2A, CCDC25,
LAMP2, CEPT1, PRRG1, PACC1, ACTR2, CDK19, MVB12B, ARID4A, CNP, AGO1, SEPTIN8, ZNF260, GABPA, NKX6-2, ARMC1, NTM-AS1, SLAIN1, ANLN, SGK3, GAB2, DENND5A, LHPP, MTURN, RFTN2, ANP32B,
FMR1, LINC00639, MAST2, TMEM144, LINC01608, FNTA, NECTIN2, CD22, PLRG1, FGFBP3, ZNHIT6, DYNC2I1, FAM107B, CPB2-AS1, PLEKHB1, KAT2B, KIF5B, DYRK3, ULK4, DCAF5, SPOCK3, CLEC16A, PRR18, LMCD1-AS1, RIMOC1,
FCHSD2, MBP, VPS41, HPS3, BAG6, SCAMP1-AS1, CNTNAP4, ID2-AS1, ZFP90, PROSER3, MOG, MINDY3, NUDT16, IFT43, LMBR1L, ZFR, QDPR, SERINC1, TAOK3, RABL3, ZNF708, AGGF1, WNK1, SEPTIN4, ZC3H13,
LINC01877, KLHL32, TIMM50, ATM, TCEANC2, COA5, ZNF22, MITD1, FMNL2, AP4M1, NTMT1, RFC1, ZNF326, ENPP2, C2orf76, EDIL3, ATG4D, C21orf91, CLGN, GPR62, OLIG1, KLHL5, DHX30, RNASEH1-DT, TUBB4B,
PXK, S100B, ZNF696, CLIP2, TRMT10B, ROM1, CENPQ, QKI, SKA2, RNF170, PPCS, MAG, ZNF619, MROH7, PSEN1, CDC42SE2, MTERF1, CNDP1, PSG8-AS1, RBM43, CABLES2, ARF1, OPALIN, TP53INP2, IFT57,
ANP32A, CEP120, PAAF1, LINC01445, DRAM2, DAZAP2, BUD23, STK35, UGDH-AS1, OSCP1, FOXO4, TRAM1L1, BMI1, MIGA1, UGT8, ADARB2, ZNF740, TMEM235, AGPS, NUP98, PARP15, UTP14C, LINC00609, NUP188, RMND5B
